Gene set: LNZTA3WT4
Species: Homo sapiens
Database: Harmonizome dataset Sanger Dependency Map Cancer Cell Line Proteomics
Description: cell line derived from Glioma Tumour (Cell Model Passports, SIDM01220)
Link: https://cellmodelpassports.sanger.ac.uk/passports/SIDM01220
Set type: cell line
Association: gene-cell line associations by differential expression of genes across cell lines
Measurement: protein expression by mass spectrometry

Higher abundance (99):
ABCC1, ABLIM3, ADA, AGPS, ANKRD40, ANLN, APOL2, BCAM, CACNA2D1, CDC42, CDK4, CDKN2AIP, CERS2, COL14A1, EHD1, ELAC2, EMD, ESYT2, F2, FAM114A1, FAM50A, GJA1, GLIPR2, GLUL, GNB1,
GOLIM4, GOPC, GPRC5C, IGFBP7, IRAK4, ITSN1, KANK2, KIAA2013, KIF1B, KIF20A, KLHL40, KMT2D, LACTB, LAMP2, MAPK15, MAVS, METTL1, MPC2, MPZ, MRPS6, MYH11, MYH9, NCLN, NDUFB6, NEK5,
NFATC1, NNT, NRP1, NYAP1, OFD1, PCNT, PDGFRB, PDLIM3, PIP4K2C, PLOD1, POLR3F, POR, POSTN, PPP1CB, PRADC1, PRKAR2B, PRNP, RAB13, RAB34, RAB8B, RAC1, RACGAP1, REEP4, S100A13, SCP2,
SCUBE3, SDF4, SERPINA10, SFI1, SH2B2, SLC12A2, SLC12A7, SLC4A7, SNX27, SOX18, SPECC1, TACC1, THTPA, TMEM65, TMX3, TNPO3, TNS3, TPM1, TPST1, TRIT1, TSFM, TWF1, VAMP3, ZC3H7B

Lower abundance (99):
MTHFD1L WDR41 CACNA1F CTSC GCLC COG7 TBCEL KNOP1 KDM1B GTPBP6 NISCH DDX49 FAM76B GABPA THSD7A NDRG3 CDK17 ITGA6 TRMU GPSM2 TOM1L1 MUC16 F11R WDR48 PLEKHM1
BIRC6 LCN2 COL2A1 MCTP1 DZIP3 AGA CDK5RAP1 CEP350 HEATR5B PLEKHA2 GPR107 SFXN4 USP36 TGFBR1 ZNF146 OR4E2 PTRHD1 RPE C1orf52 MDN1 ARHGEF6 THUMPD1 RCSD1 SCLY LRRC20
PRR14 UBXN7 A2M ADAM1A MSL1 PPHLN1 ARSB GINS1 H1-1 C1orf50 CTDP1 HAUS4 BCAR3 NDFIP1 POLR1B TCTN3 IFT27 FLVCR1 DNAH11 PECR SMYD5 POU6F2 SRGAP1 ID1 PTDSS2
TRAP1 DDR1 BLOC1S3 NSMCE1 EVI2B FAM168A FKBP5 MAP2K3 CEL NAA40 SERPINE1 KCNAB2 DIS3L2 TMEM68 GLDC ASXL3 LIN54 HPGD SPINT1 PAXBP1 ARMC9 CATSPER3 IPO11 DDA1
